# cell fate specification

Organism: Xenopus tropicalis
Source: Gene Ontology annotations
Aspect: biological process
Evidence codes: IBA biological aspect of ancestor; ISS sequence or structural similarity

The cellular developmental process involved in cell fate commitment in which the cell is designated to follow a developmental path, unless they receive extrinsic cues that direct an alternative fate.

Genes annotated directly (1):
- irx1 (iroquois homeobox 1): acts upstream of or within, ISS

Genes annotated directly: involved in, IBA (22):
- tbx22 (T-box 22)
- apc (adenomatous polyposis coli)
- shh (sonic hedgehog)
- tbx21 (T-box 21)
- mga (MGA, MAX dimerization protein)
- tbx18 (T-box 18)
- tbr1 (T-box, brain 1)
- tbx1 (T-box 1)
- vegt (vegt protein)
- apc2 (adenomatosis polyposis coli 2)
- tbx3 (T-box 3)
- tbxt.2 (T-box transcription factor T gene 2)
- tbx2 (T-box 2)
- dhh (desert hedgehog)
- tbx5 (T-box 5)
- tbx4 (T-box 4)
- ihh (indian hedgehog)
- tbx15 (T-box 15)
- LOC101732669 (T-box transcription factor TBX6-like)
- tbx20 (T-box 20)
- tbx6 (T-box 6)
- tbxt (T-box transcription factor T)

Further genes annotated to more specific terms (14):
- LOC100486032 (motor neuron and pancreas homeobox protein 1-like)
- snai2 (snail family transcriptional repressor 2)
- myl2 (myosin light chain 2)
- pbx1 (pre-B-cell leukemia homeobox 1)
- mnx1 (motor neuron and pancreas homeobox 1)
- snai1 (snail family zinc finger 1)
- isl1 (ISL LIM homeobox 1)
- ventx2.2 (VENT homeobox 2, gene 2)
- isl2 (ISL LIM homeobox 2)
- tcf3 (transcription factor 3)
- olig2 (oligodendrocyte lineage transcription factor 2)
- lmo4 (LIM domain only 4, gene 1)
- eomes (eomesodermin)
- ventx2 (VENT homeobox 2 gene 1)

Identifier: GO:0001708
Parent terms: is a cellular developmental process; part of cell fate commitment
Child terms with annotated genes: endodermal cell fate specification (2); glial cell fate specification (1); muscle cell fate specification (1); neuron fate specification (7); stem cell fate specification (4)
